Gm26493
Mus musculus, miEAA, NPInter mature

microRNAs (3):
- mmu-miR-290a-5p
- mmu-miR-291a-3p
- mmu-miR-690
